# ctps1

Organism: Homo sapiens
Source: Harmonizome dataset GeneRIF Biological Term Annotations
Set type: biological term
Association: gene-biological term associations from literature-supported statements describing functions of genes
Measurement: association by literature curation

CTP synthase 1. This gene encodes an enzyme responsible for the catalytic conversion of UTP (uridine triphosphate) to CTP (cytidine triphospate). This reaction is an important step in the biosynthesis of phospholipids and nucleic acids. Activity of this proten is important in the immune system, and loss of function of this gene has been associated with immunodeficiency. Alternative splicing results in multiple transcript variants. [provided by RefSeq, Jul 2014] (NCBI Entrez Gene Database, 1503)

Genes (3):
CTPS1, GSK3B, IMPDH2
